Pathway: Chlorthalidone Action Pathway
Species: Homo sapiens
Database: SMPDB, Enrichment Map gene sets
Identifier: SMP0000122

Genes (31):
SLC7A5 SLC1A1 SLC22A2 SLC12A1 FXYD2 SCNN1G SCNN1A ATP1B1 ATP1A1 ATP1A2 ATP1B3 ATP1B2 SLC12A3 SLC12A6 SLC14A2 SLC38A4 SLC3A2 ATP1A3 ATP1A4 SLC7A6 SLC7A7 SLC7A9 SLC3A1 SCNN1D ATP1B4
SLC6A20 SLC7A8 CLCNKA SLC22A6 SCNN1B NR3C2
